# UBE3C

Organism: Homo sapiens
Source: miEAA, NPInter mature

microRNAs (56):
- hsa-miR-106a-3p
- hsa-miR-106b-3p
- hsa-miR-1226-3p
- hsa-miR-1262
- hsa-miR-1270
- hsa-miR-1324
- hsa-miR-142-3p
- hsa-miR-17-3p
- hsa-miR-1912-3p
- hsa-miR-20a-3p
- hsa-miR-20b-3p
- hsa-miR-2276-3p
- hsa-miR-24-1-5p
- hsa-miR-24-2-5p
- hsa-miR-300
- hsa-miR-3065-3p
- hsa-miR-30a-3p
- hsa-miR-30b-3p
- hsa-miR-30c-1-3p
- hsa-miR-30d-3p
- hsa-miR-30e-3p
- hsa-miR-3153
- hsa-miR-3163
- hsa-miR-3188
- hsa-miR-337-3p
- hsa-miR-33b-3p
- hsa-miR-381-3p
- hsa-miR-4269
- hsa-miR-4308
- hsa-miR-4315
- hsa-miR-4328
- hsa-miR-499a-3p
- hsa-miR-515-3p
- hsa-miR-519d-3p
- hsa-miR-519e-3p
- hsa-miR-520g-3p
- hsa-miR-520h
- hsa-miR-526b-3p
- hsa-miR-532-3p
- hsa-miR-542-3p
- hsa-miR-548a-3p
- hsa-miR-548e-3p
- hsa-miR-548f-3p
- hsa-miR-548g-3p
- hsa-miR-548o-3p
- hsa-miR-548x-3p
- hsa-miR-5590-3p
- hsa-miR-620
- hsa-miR-634
- hsa-miR-7-2-3p
- hsa-miR-758-3p
- hsa-miR-890
- hsa-miR-892b
- hsa-miR-9-3p
- hsa-miR-922
- hsa-miR-93-3p
